# ADH7

Organism: Homo sapiens
Source: Harmonizome dataset Pathway Commons Protein-Protein Interactions
Set type: interacting protein
Association: protein-protein associations from low-throughput or high-throughput protein-protein interaction data
Measurement: association by data aggregation

alcohol dehydrogenase 7 (class IV), mu or sigma polypeptide. This gene encodes class IV alcohol dehydrogenase 7 mu or sigma subunit, which is a member of the alcohol dehydrogenase family. Members of this family metabolize a wide variety of substrates, including ethanol, retinol, other aliphatic alcohols, hydroxysteroids, and lipid peroxidation products. The enzyme encoded by this gene is inefficient in ethanol oxidation, but is the most active as a retinol dehydrogenase; thus it may participate in the synthesis of retinoic acid, a hormone important for cellular differentiation. The expression of this gene is much more abundant in stomach than liver, thus differing from the other known gene family members. Alternative splicing results in multiple transcript variants. [provided by RefSeq, Oct 2009] (NCBI Entrez Gene Database, 131)

Genes (2):
- CAND1 (cullin associated and neddylation dissociated 1)
- UBC (ubiquitin C)

Link: http://www.ncbi.nlm.nih.gov/gene/131
